microRNA set: GO0006400 trna modification
Species: Homo sapiens
Database: miEAA, miRWalk GO mature

microRNAs (10):
hsa-let-7b-5p hsa-let-7e-5p hsa-miR-100-5p hsa-miR-106b-3p hsa-miR-16-5p hsa-miR-26b-5p hsa-miR-484 hsa-miR-615-3p hsa-miR-877-3p hsa-miR-92a-3p
